Organism: Drosophila melanogaster
Source: Gene Ontology annotations
Aspect: biological process
Evidence codes: IBA biological aspect of ancestor; IEA electronic annotation

Genes annotated directly (3):
- Ak3 (Adenylate kinase 3): involved in, IBA; IEA
- AMPdeam (AMP deaminase): involved in, IBA
- Ak2 (Adenylate kinase 2): involved in, IEA

Further genes annotated to more specific terms (12):
- CG30103 (uncharacterized protein)
- Aprt (Adenine phosphoribosyltransferase)
- CG13474 (uncharacterized protein)
- Adk3 (Adenosine kinase 3)
- Adsl (Adenylosuccinate lyase)
- Adss (Adenylosuccinate synthetase)
- Adk2 (Adenosine kinase 2)
- Datp (Diadenosine tetraphosphatase)
- Adk1 (Adenosine kinase 1)
- CG42249 (uncharacterized protein)
- NT5E-2 (Ecto-5'-nucleotidase 2)
- veil (veil)

GO term: AMP metabolic process
The chemical reactions and pathways involving AMP, adenosine monophosphate.
Identifier: GO:0046033
Synonyms: AMP metabolism
Parent terms: is a purine ribonucleotide metabolic process; is a purine ribonucleoside monophosphate metabolic process
Child terms with annotated genes: AMP biosynthetic process (8); AMP catabolic process (4)
